# sim2

Organism: Homo sapiens
Source: Harmonizome dataset GeneRIF Biological Term Annotations
Set type: biological term
Association: gene-biological term associations from literature-supported statements describing functions of genes
Measurement: association by literature curation

single-minded family bHLH transcription factor 2. This gene represents a homolog of the Drosophila single-minded (sim) gene, which encodes a transcription factor that is a master regulator of neurogenesis. The encoded protein is ubiquitinated by RING-IBR-RING-type E3 ubiquitin ligases, including the parkin RBR E3 ubiquitin protein ligase. This gene maps within the so-called Down syndrome chromosomal region, and is thus thought to contribute to some specific Down syndrome phenotypes. Alternative splicing of this gene results in multiple transcript variants. [provided by RefSeq, Sep 2014] (NCBI Entrez Gene Database, 6493)

Genes (5):
SIM1, NPAS4, MAD2L2, ETS2, SIM2
